Organism: Homo sapiens
Source: Rat Genome Database disease ontology annotations
Evidence codes: IAGP association of genotype and phenotype; ISS sequence or structural similarity

Genes annotated directly (2):
- DNMT3A (DNA methyltransferase 3 alpha): IAGP from ClinVar; IAGP from OMIM; IAGP from ClinVar PMID:16199547; 16 more
- PTCHD1 (patched domain containing 1): IAGP from ClinVar PMID:25741868

Disease: Tatton-Brown-Rahman syndrome
A syndromic intellectual disability characterized by tall stature, a distinctive facial appearance, and impaired intellectual development that has material basis in heterozygous mutation in the DNMT3A gene on chromosome 2p23.3.
Identifier: DOID:0112339
Synonyms: DNMT3A overgrowth syndrome; DOS; Tatton-Brown-Rahman overgrowth syndrome; TBRS
Parent terms: is a autosomal dominant disease; is a syndromic intellectual disability; is a syndrome; is a Gigantism; is a Growth Disorders
